Gene list: MP_ACIDURIA
Species: Mus musculus
Database: MSigDB 2026.2.Mm, Mammalian Phenotype Ontology
Description: excretion of urine with an acid pH
Exact source: MP:0010028

Members (52):
- Slc22a5 (solute carrier family 22 (organic cation transporter), member 5)
- Dhtkd1 (dehydrogenase E1 and transketolase domain containing 1)
- Slc7a9 (solute carrier family 7 (cationic amino acid transporter, y+ system), member 9)
- Gcdh (glutaryl-Coenzyme A dehydrogenase)
- Hadh (hydroxyacyl-Coenzyme A dehydrogenase)
- Clcn5 (chloride channel, voltage-sensitive 5)
- Bcat2 (branched chain aminotransferase 2, mitochondrial)
- Mocs1 (molybdenum cofactor synthesis 1)
- Cth (cystathionine gamma lyase)
- Otc (ornithine transcarbamylase)
- Dbt (dihydrolipoamide branched chain transacylase E2)
- Hnf1a (HNF1 homeobox A)
- Slc1a1 (solute carrier family 1 (neuronal/epithelial high affinity glutamate transporter, system Xag), member 1)
- Slc7a7 (solute carrier family 7 (cationic amino acid transporter, y+ system), member 7)
- Hgd (homogentisate 1, 2-dioxygenase)
- Insr (insulin receptor)
- Serac1 (serine active site containing 1)
- Mocs2 (molybdenum cofactor synthesis 2)
- Cdk4 (cyclin dependent kinase 4)
- Gstz1 (glutathione transferase zeta 1 (maleylacetoacetate isomerase))
- Aga (aspartylglucosaminidase)
- Slc16a10 (solute carrier family 16 (monocarboxylic acid transporters), member 10)
- Hal (histidine ammonia lyase)
- Ggt1 (gamma-glutamyltransferase 1)
- Neurod1 (neurogenic differentiation 1)
- Agxt (alanine-glyoxylate aminotransferase)
- Slc23a1 (solute carrier family 23 (nucleobase transporters), member 1)
- Sod2 (superoxide dismutase 2, mitochondrial)
- Oat (ornithine aminotransferase)
- Slc25a19 (solute carrier family 25 (mitochondrial thiamine pyrophosphate carrier), member 19)
- Grhpr (glyoxylate reductase/hydroxypyruvate reductase)
- Aldh5a1 (aldhehyde dehydrogenase family 5, subfamily A1)
- Adck2 (aarF domain containing kinase 2)
- Akr1a1 (aldo-keto reductase family 1, member A1)
- Whamm (WAS protein homolog associated with actin, golgi membranes and microtubules)
- Acadl (acyl-Coenzyme A dehydrogenase, long-chain)
- Pcbd1 (pterin 4 alpha carbinolamine dehydratase/dimerization cofactor of hepatocyte nuclear factor 1 alpha (TCF1) 1)
- Slc13a2 (solute carrier family 13 (sodium-dependent dicarboxylate transporter), member 2)
- Slc6a19 (solute carrier family 6 (neurotransmitter transporter), member 19)
- Slc52a3 (solute carrier protein family 52, member 3)
- Pcca (propionyl-Coenzyme A carboxylase, alpha polypeptide)
- Klf15 (Kruppel-like transcription factor 15)
- Gldc (glycine decarboxylase)
- Slc3a1 (solute carrier family 3, member 1)
- Prodh2 (proline dehydrogenase (oxidase) 2)
- Cltrn (collectrin, amino acid transport regulator)
- Slc6a18 (solute carrier family 6 (neurotransmitter transporter), member 18)
- Aldh4a1 (aldehyde dehydrogenase 4 family, member A1)
- Acads (acyl-Coenzyme A dehydrogenase, short chain)
- Fah (fumarylacetoacetate hydrolase)
- Mmut (methylmalonyl-Coenzyme A mutase)
- Aprt (adenine phosphoribosyl transferase)
